# ATP9A

Organism: Homo sapiens
Source: Enrichr library BioPlex 2017
Set type: proteins that physically interact with the named protein or belong to its complex
Resource: http://bioplex.hms.harvard.edu/

Genes (20):
- ATP2B2 (ATPase plasma membrane Ca2+ transporting 2)
- B3GNT1
- C3AR1 (complement C3a receptor 1)
- COMMD8 (COMM domain containing 8)
- FPR2 (formyl peptide receptor 2)
- IFT57 (intraflagellar transport 57)
- IPPK (inositol-pentakisphosphate 2-kinase)
- LPAR1 (lysophosphatidic acid receptor 1)
- RANBP6 (RAN binding protein 6)
- RETREG3 (reticulophagy regulator family member 3)
- RIC3 (RIC3 acetylcholine receptor chaperone)
- SCN3B (sodium voltage-gated channel beta subunit 3)
- SLC15A1 (solute carrier family 15 member 1)
- SLC1A5 (solute carrier family 1 member 5)
- SLC22A9 (solute carrier family 22 member 9)
- SLC39A4 (solute carrier family 39 member 4)
- SPPL2B (signal peptide peptidase like 2B)
- SYP (synaptophysin)
- TMED2 (transmembrane p24 trafficking protein 2)
- YIPF3 (Yip1 domain family member 3)
